Set: BIOCARTA_ERBB4_PATHWAY
Species: Mus musculus
Database: MSigDB 2026.2.Mm, BioCarta pathways
Description: g-Secretase mediated ErbB4 Signaling Pathway

Members (7):
Adam17, Erbb4, Nrg3, Nrg4, Prkca, Prkcb, Psen1
